Organism: Mus musculus
Source: miEAA, GO Annotations indirect mature

microRNAs (9):
- mmu-miR-362-3p
- mmu-miR-5627-5p
- mmu-miR-466q
- mmu-miR-669c-3p
- mmu-miR-329-3p
- mmu-miR-7017-5p
- mmu-miR-124-3p
- mmu-miR-466f-3p
- mmu-miR-467f

microRNA set: detection of diacyl bacterial lipopeptide (GO:0042496)
